# PMC5525309 F1

Organism: Homo sapiens
Source: Enrichr library PFOCR Pathways 2023
Set type: genes read from a pathway figure of a published paper
Resource: https://pfocr.wikipathways.org/

Genes (12):
- APC (APC regulator of Wnt signaling pathway)
- CD4 (CD4 molecule)
- CSK (C-terminal Src kinase)
- IL21 (interleukin 21)
- PAM (peptidylglycine alpha-amidating monooxygenase)
- TLR1 (toll like receptor 1)
- TLR2 (toll like receptor 2)
- TLR3 (toll like receptor 3)
- TLR4 (toll like receptor 4)
- TLR7 (toll like receptor 7)
- TLR8 (toll like receptor 8)
- TLR9 (toll like receptor 9)

Study: PMC5525309
